CCL21-activated CCR7 signaling pathway
Mus musculus, Gene Ontology annotations

The series of molecular signals initiated by the binding of the C-C chemokine CCL21 to a C-C chemokine type 7 receptor (CCR7) on the surface of a target cell, and ending with the regulation of a downstream cellular process, e.g. transcription.

Identifier: GO:0038120
Synonyms: CCL21-activated CCR7 signalling pathway
Parent terms: is a chemokine (C-C motif) ligand 21 signaling pathway; is a C-C chemokine receptor CCR7 signaling pathway
Aspect: biological process
Evidence codes: IEA electronic annotation; ISO sequence orthology

Genes annotated directly (3):
- Ccl21a (C-C motif chemokine ligand 21 (serine)): involved in, ISO
- Ccl21b (C-C motif chemokine ligand 21B (leucine)): involved in, ISO
- Ccr7 (C-C motif chemokine receptor 7): involved in, IEA; ISO
